Organism: Gallus gallus
Source: Gene Ontology annotations
Aspect: biological process
Evidence codes: IBA biological aspect of ancestor; IEA electronic annotation

Genes annotated directly (2):
- PHAX (phosphorylated adaptor for RNA export): involved in, IEA; IBA
- NCBP3 (nuclear cap binding subunit 3): involved in, IEA

GO term: snRNA export from nucleus
The directed movement of snRNA from the nucleus to the cytoplasm.
Identifier: GO:0006408
Synonyms: snRNA export from cell nucleus; snRNA export out of nucleus; snRNA transport from nucleus to cytoplasm; snRNA-nucleus export
Parent terms: is a RNA export from nucleus; is a snRNA transport
